# larval intersegmental nerve branch ISNd of A1-7

Organism: Drosophila melanogaster
Source: Alliance of Genome Resources curated wild-type expression

A ventral branch of the intersegmental nerve of segments A1-7 that exits the ventral nerve cord through the anterior root of the intersegmental nerve. Its branching point is ventral to that of ISNb. It consists mostly of motorneuron axons whose soma is located in the next anterior segment, which innervate various ventral somatic muscles.

Genes expressed here (1):
- tj (traffic jam): (third instar larval stage, in situ reporter) PMID:31641138; (first instar larval stage, in situ reporter) PMID:31641138; 7 more

Identifier: FBbt:00007327
Synonyms: SNd
Parent terms: is a larval abdominal nerve; part of larval abdominal intersegmental nerve
